Organism: Caenorhabditis elegans
Source: Gene Ontology annotations
Aspect: molecular function
Evidence codes: IDA direct assay

Genes annotated directly (1):
- gcna-1 (Germ cell nuclear acidic-1 protein): enables, IDA PMID:30914427

GO term: SUMO polymer binding
Binding to a polymer of the small ubiquitin-like protein SUMO.
Identifier: GO:0032184
Synonyms: Smt3 polymer binding
Parent terms: is a SUMO binding
